ZNF182 (zinc finger protein 182)
Homo sapiens, ChEA3, ARCHS4 co-expression library

Content: the 300 genes whose expression follows the factor's most closely across public RNA-seq samples

Co-expressed genes (300):
HADHAP1, IQCN, IKBKE, EIF4EBP1P1, NDUFA9P1, SPATA6L, GCNT1P3, MTND5P14, KLKB1, UBR2, LTB4R, EBLN2, USP4, TSLIG3B, GTF3AP1, PSMA6P1, MSL3, TBC1D22B, NDUFB10P2, CASP8, PMS2P3, DYNC1I1, TAF1C, TSEN15P1, HMGN2P28,
TYK2, SNRPCP20, IL26, EVI2B, YTHDF3, ZMYM5, DAGLB, PARPBP, ZNF398, RANBP10, PHC3, ZMAT1, REPS1, DNAJC8, ADAT3, ASH2L, MAP3K4, NFYA, STK4, ICA1L, PTBP3, FAM156B, RBM33, DTX2P1, RPL36AP55,
DCP1A, ZNF287, ZFP28, TTLL13, KAT6A, FBXO34, DOCK8, CNNM1, POM121C, ZNF558, WDR46, ASH1L, BMP2K, MAST4, MTCO1P48, METRNL, NOL6, NUP210P3, ASS1P11, TAF9BP1, DPEP2, FTH1P22, CYTH4, DPF2, PRDM10,
CNNM3, HCLS1, IGLJ6, ATM, LCP1, IGLJ7, UPK3BP1, ABHD18, TAOK3, PSMA3P1, NIPBL, GRK3, PSTPIP1, IKZF1, RESF1, NSFP1, TMEM131L, CSAD, SMNDC1, GGA3, SDR42E2, DPAGT1, PIK3CD, PTPRC, DOCK2,
DRG2, ZNF813, CHEK2, CDC42SE2, TBC1D22A, TUBGCP4, UNC13A, ARHGAP30, FMNL1, ZNF292, LAT2, TMEM154, CXXC1, FGD3, PSD4, AKNA, MNDA, PRPF3, CCDC88C, MS4A4A, MTND6P24, TTC21A, SP3, PPP1R35, AMPD2,
NCF1B, SMCHD1, USO1, SSH2, WAS, FNBP4, JAML, ACTR3, ZNF708, ZDHHC18, VNN2, HJURP, RIOK3, PPP1R11, RAB30, SLC25A5P6, CACNA1C, MIS18BP1, SORL1, RGL4, MAP3K3, MXD1, TRBV6-7, ADGRE3, CXCR5,
LPXN, RING1, SLC4A1AP, LUC7L, NCF2, FPR2, GRM4, GVINP1, GMIP, SIGLEC11, AGO3, TAF9B, RASSF2, PARVG, NCF4, SELL, CSF3R, WIPF1, MYO1F, ZNF589, RPL12P36, CYCSP1, NAMPT, TLR8, TXNIP,
CD37, TNFRSF10C, MTMR7, STK10, DOK3, ARAP1, LEF1, RAB4B-EGLN2, CCDC88B, FABP5P13, ARID1B, OR52N2, SEMA4C, KDM3A, IGHD2-8, GCSHP4, LRRK2, ADAM8, GDI2, STAT5B, TRMT44, PTPN6, NUDT10, DSN1, PALB2,
CXCR2, NT5C2, NCF1C, RNF144A, CR1, ATG16L2, CMTM6, CPPED1, XPO6, ARRB2, LYST, NADK, STAMBPL1, PDE7A, PSME1, GLT1D1, IFFO1, CLEC7A, ARHGEF1, SMAP2, ARL5AP2, LSP1, RNGTT, EYS, RHOC,
RPS12P18, LYN, CEACAM3, ABTB1, USF1P1, MYO7A, GCA, RPS6KA1, INVS, FFAR2, TRAJ44, RELB, TRANK1, ZBTB39, SCN3B, NUMB, CRLF3, CTSS, PTAFR, ICAM3, DEF6, ZNF736, ARHGAP45, FCGR3B, FAM78A,
CORO1A, ASIC5, RASGRP4, LILRB3, CARD11, KRABD4, PNPLA5, ASB16, RPL18P11, ZNF746, HCG27, HCK, NIN, PNISR, TNIP1, TMC8, GNA11, L3MBTL2, RIPOR2, RBL2, TCF7, PLCB2, NBEAL2, MLLT10P1, PCYOX1L,
AQP9, LIG3, ADPRM, PPP1R2P5, KIAA0232, DMXL2, NFAM1, FNBP1, ANKRD36B, SYNRG, SEMA4D, CXCR1, NCF1, CD151, RNF111, ALG1L10P, IL6R, CNTRL, CCT6A3P, ABCA7, CPLANE2, RASGRP2, HNRNPCP10, RPS3AP3, PPP3CC
